decreased size of the chondrocranium
Xenopus laevis, Xenbase phenotype annotations

An abnormal reduction in the size of the chondrocranium.

Identifier: XPO:0103332
Synonyms: abnormally small chondrocranium

Genes whose perturbation gives this phenotype (11):
- cdh11.L (cadherin 11 L homeolog): morpholino injection PMID:32366678
- cdh11.S (cadherin 11 S homeolog): morpholino injection PMID:32366678
- dse.L (dermatan sulfate epimerase L homeolog): morpholino injection PMID:27101845
- dse.S (dermatan sulfate epimerase S homeolog): morpholino injection PMID:27101845
- dstn.L (destrin, actin depolymerizing factor L homeolog): morpholino injection PMID:38825188
- dstn.S (destrin, actin depolymerizing factor S homeolog): morpholino injection PMID:38825188
- fermt2.L (FERM domain containing kindlin 2 L homeolog): morpholino injection PMID:33999995
- fermt2.S (FERM domain containing kindlin 2 S homeolog): morpholino injection PMID:33999995
- hmgn1.L (high mobility group nucleosome binding domain 1 L homeolog): morpholino injection PMID:34478234
- hmgn1.S (high mobility group nucleosome binding domain 1 S homeolog): morpholino injection PMID:34478234
- trio.L (trio Rho guanine nucleotide exchange factor L homeolog): morpholino injection PMID:32366678
